DU145
Homo sapiens, Harmonizome dataset DepMap CRISPR Gene Dependency

Prostate Adenocarcinoma cell line (Cancer Dependency Map)

Link: https://depmap.org/portal/cell_line/ACH-000979
Set type: cell line
Association: gene-cell line associations by sensitivity of cell line to gene knockdown
Measurement: relative cell proliferation

Genes (545):
XKR3 AADACL2 BCL7C CUL4A CD244 FASTKD1 GANC RGN PRR27 PKP4 ARHGEF26 CYP2F1 MATN2 PPTC7 BID EFCAB7 FBXL4 ADA2 IL36B ANO6 ZNF223 SLC25A18 KLHL22 PHKG2 C21orf91
WDFY4 HCN1 ECH1 DGCR2 MFAP4 SMYD3 PRODH TENM1 ZNF736 LZTR1 CD84 ECHS1 CCT8L2 TSSK2 CNTNAP5 TMEM121B C8orf48 HELLS IL17RA IL27 NPAS3 BCL2L13 CSF1 MYOZ2 MARVELD2
SLC7A4 TXNRD2 MS4A7 FAT4 PHF7 PDE8B GZMK ZNF565 NFIC RTN4R GAS2 LYPD4 RTL10 DNAI3 TSHB LRP4 TBC1D8 IFI44 MEP1B MIP TXNDC16 CLDN5 DGCR6 IL5 MTF2
NIN TUBA3C B9D1 NEUROD4 SSTR3 SIX6 GNAI1 KHDRBS2 TMIGD3 CCNO SLC25A33 DNAI7 CLTCL1 RPGRIP1 SLC7A10 RASL10B DCTPP1 MCIDAS DCPH1 AMIGO1 SLC47A1 ATP4A PPP1R37 WNT1 SHISA2
MFGE8 SETD3 TAX1BP1 VANGL2 PRR14 IQCN SLC9A2 TECRL ABCC10 TBX15 RFX8 CARTPT DYRK2 GJB2 EVPLL MAP3K19 FABP2 ACTR1B CD2 GLP1R IL38 SOS2 ADAM22 CD22 UNC5C
SCN5A ANKRD30A PRPH ASAH1 OAS2 PFKFB3 GP1BB CFAP95 SERPIND1 DCAKD IL36R IRAG2 TBX1 FAP EGF LY75 FFAR2 UBL4B CATSPERG CD1B NEMP2 ACAD11 MIER3 SAMTOR DCAF17
ZDHHC8 MYPOP SLC25A15 NECTIN4 FADS1 LAMTOR5 INSL5 ADAMTS20 GRIN2A HEMK1 GABRR2 DNAH3 OTC ZSWIM4 COL3A1 TXNDC9 ARL15 RTCA SMARCA2 GKN2 MAL TMEM273 EXOC3L2 ATG2B IQCF2
QPRT CCL13 ASB12 TSGA10 ENPP5 ZNF646 IGFBP7 CBLN2 TUBA8 GAB4 PTCHD4 ALDH9A1 OMA1 CASTOR1 ARHGAP30 ADAMTS4 COL2A1 MAP3K1 NEB FNDC7 NEK8 INSRR GJB6 SCNN1B ADPRHL1
LPAR3 GSX2 ATP12A MAP4K1 PALS2 DRC5 DTX4 NPHS1 CNGA3 PELI2 RSPH6A CNOT11 NOL4L COMP RYR1 BLVRB SCARF2 INPP4A RAPGEF1 GPALPP1 WDR88 ABCA13 CCL7 PHETA1 CPXM1
VKORC1 SHCBP1 SPTBN4 SNCAIP CILP2 TGIF1 NELL1 ADAMTS18 COMT B3GNT2 ABCA4 FLNB ANKRD13C OSTF1 ADRA2B PCED1B TMEM151B TMT1A ABCC9 SNX18 PROM2 KDR GGTLC1 SPRY1 ITLN2
RHOG PFKFB4 CCDC61 ZNF541 KCNC1 HAO2 H1-7 CDH3 SUSD1 GLI1 TMEM147 GSC2 APBB1 RAB9B NRSN1 APLP1 CCDC80 PNLIP MIER1 BCL10 CDH13 HRCT1 ACOT11 ENC1 TMEM127
ODF1 GIT2 NTNG1 SLC18A3 GBE1 FYN PIK3CB B4GALT3 IL4 PTH RIDA GAPDHS KRTDAP CD36 BPIFB6 LHX5 CRACDL MGST1 CFAP210 ACAT1 KCTD6 AFF3 VWA3B DCAF12 MYH4
DUOX2 SLC9A4 TANGO2 ZNF2 ARL9 CFAP206 ANKRD34B ZNF689 FAS PANX1 LRP1B GPS2 SEZ6L2 KDM6B CTF1 TAFA3 AHSA1 ACAD10 ERF SLC9A7 NCKAP5L REST DNAJC10 SLC5A7 SUSD2
TGM5 MYBPHL ALG10 DNAJC22 FAM3A SLITRK4 ZNF45 S1PR3 ITPRIPL1 CLPP GLMN KCNE1 GAL3ST1 ACE2 KCND3 C1QL2 HIC2 PLPP1 REG4 BZW1 ZNF668 TOP3B ARID5A CCDC158 PEX16
MMP2 ENPP3 DYRK1B FBXL5 HSD3B7 ZNF341 TEKT4 RECK NR1H3 CHD1 LLGL1 SPECC1 TMEM267 CHN2 FMNL1 SBK1 HYDIN KLF10 U2AF1L4 BCAN ZNF658 KRT14 DLK1 MMP9 NTN1
PNRC1 C19orf47 HOXB1 ACOT8 TGFBR3 EPHX4 CCL14 DENND2C SGO2 AZGP1 FIMP1 RNF123 ANKRD39 ZNRD2 INTU PKNOX1 NRDC LRIT3 USP1 CYP8B1 PDSS2 SLFN13 NAA80 EFHC2 BTRC
FAR2 LIG3 ZNF143 AMER3 RASL11B LRRTM3 ADH6 FREM3 SPTA1 TRIM15 YPEL1 UBE2A NME6 SCAMP4 UBA7 ZNF485 ENOX1 PLA2G4F PDCL3 C4BPB CYB561D1 PIGB PRPSAP2 HVCN1 CFI
PCCB CARD10 FBP1 NWD1 LTA4H KCNC2 RCN1 TRIM72 GMFG GEM SEMA4A BCL2L15 CNNM4 GPR82 HTR1A LRRC18 RNF149 NIPAL4 TSPAN2 ESYT1 NXF3 KLHL11 LAMA4 PTK7 GOLT1B
HDHD5 ZKSCAN2 DOC2A R3HDM1 HTR3A THAP5 CNTN1 SLC22A15 UPF3B FLNA DNASE2B EGFR C1orf141 ARSG GGNBP2 FAM241B PSRC1 PKLR CLEC9A TBX22 TRAM2 ZNF177 ZC3H7B MAGOHB DHH
KIFC1 FAM186B GDF2 TIGD2 RRP1B ATP1A4 ATOSB CCDC12 KCNS2 DUSP22 SLC29A1 TMEM200C ZNF488 SPMIP6 GLYATL1 HAPLN2 ABCB1 TIPARP CACNA1D ARHGEF15 ITGAL STEAP1B DCTN1 DHX30 GAS2L3
USP43 MLEC C12orf56 PRSS16 DSG4 HOPX CASQ1 NFKBID HENMT1 PCDH15 UBAP2 SLC25A1 LAT2 AOAH ANKS1B POMC PRICKLE2 GCC2 RHOC CSF2RB PNMA8B FAAP24 WDR41 CATSPERH IFIT1B
ANO3 CBX1 ASH2L SNAP25 PLA2R1 DBNDD2 LGR6 TMEM233 IGFL2 POLR2M KLHL13 ARMC5 CBFA2T2 ADAM28 JUN TMEM185B ADAM7 SHC4 RYR3 FBLN7
